GO term: medium-chain fatty acid biosynthetic process
Species: Arabidopsis thaliana
Database: Gene Ontology annotations
Description: The chemical reactions and pathways resulting in the formation of a medium-chain fatty acid. A medium-chain fatty acid has an aliphatic tail containing 6 to 12 carbons.
Identifier: GO:0051792
Synonyms: medium chain fatty acid biosynthesis; medium chain fatty acid biosynthetic process; medium-chain fatty acid anabolism; medium-chain fatty acid biosynthesis; medium-chain fatty acid formation; medium-chain fatty acid synthesis
Parent terms: is a fatty acid biosynthetic process; is a medium-chain fatty acid metabolic process
Aspect: biological process
Evidence codes: IDA direct assay

Genes annotated directly (1):
- CYP703A2 (cytochrome P450, family 703, subfamily A, polypeptide 2): acts upstream of or within, IDA PMID:17496121
